Organism: Homo sapiens
Source: Enrichr library CellMarker 2024
Set type: marker genes of a cell type
Resource: http://bio-bigdata.hrbmu.edu.cn/CellMarker/

Genes (18):
UBA2, FOLR1, PAX6, MEIS2, ETV1, ENTPD2, THSD7A, MEIS1, LMO3, SERTM1, EGR3, CARTPT, SLITRK6, ZNF506, CHN2, PPA1, PTGFR, SPP1

Gene set: Pancreatic Polypeptide Cell Pancreas Human
